# tbx-8 (T-box transcription factor tbx-8)

Organism: Caenorhabditis elegans
Source: GTRD 18.06
Method: at least one ChIP-seq meta-cluster of the factor in the promoter, -1000 to +100 bp from the transcription start site

Bound genes (24):
C04A11.t1, C51F7.3, C51F7.4, E04F6.6, F36H1.17, F44E5.4, F44E5.5, K01G5.10, K12H4.5, mir-51, mrpr-1, mrps-28, pcrg-1, spe-48, spgt-1, T02E1.9, T27A3.12, T27A3.9, tasp-1, W03C9.9, W05B2.8, Y43F8C.22, ZK994.7, ZK994.t2
